Organism: Arabidopsis thaliana
Source: Gene Ontology annotations
Aspect: molecular function
Evidence codes: IEA electronic annotation

Genes annotated directly (1):
- AT1G30540 (Actin-like ATPase superfamily protein): enables, IEA

GO term: N-acetylglucosamine kinase activity
Catalysis of the reaction: N-acetyl-D-glucosamine + ATP = N-acetyl-D-glucosamine 6-phosphate + ADP + H+.
Identifier: GO:0045127
Parent terms: is a carbohydrate kinase activity
